BL5117 (ILK)
Homo sapiens, Harmonizome dataset NURSA Protein Complexes

Set type: protein complex
Association: protein-protein complex associations by identification of protein in complex recovered using IP-MS
Measurement: protein complex by immuno-precipitation followed by mass spectrometry

Genes (165):
ABCF1 ACTC1 AHCTF1 ALYREF ANLN ASB3 ATAD2 BLM CCAR2 CCT2 CDC5L CDCA5 CDK9 CHD8 CKAP5 CLASP2 CNOT1 COPZ1 CPSF1 CTTN DCD DDX17 DDX19A DDX23 DDX39A
DDX46 DDX5 DHPS DIAPH1 DIDO1 DSP DYNLL2 ECT2 EEF1A1 EEF1A2 EEF1G EFTUD2 EIF2S1 EIF4A1 EIF4A3 EIF5B ELOA ELOC ERCC3 EWSR1 FLNA FNBP4 FRYL GTF2H2B GTF2H4
GTF2I GTSE1 H2AC14 H2AC20 H2AZ2 H2BC10 H4C16 HEATR1 HNRNPA1 HNRNPA2B1 HNRNPA3 HNRNPAB HNRNPD HNRNPK HNRNPR HNRNPU HNRNPUL1 HSP90AB1 HSPA1A HSPA1B HSPA1L HSPA5 HSPA6 HSPA8 HSPB1
ILK IQGAP1 KHDRBS1 KIF23 LMNA LSM2 MAD1L1 MATR3 MDC1 MKI67 MSH6 MZT2B NDRG1 NHP2 NOLC1 NONO NOP10 NUMA1 NUP153 PARP1 PBRM1 PCBP1 PCBP2 PCMT1 POLDIP3
POLR1A POLR1B POLR2E POLR2H PPP1CB PRDX1 PRPF19 PRPF3 PRPF6 PRPF8 PSMA5 PSPC1 PTBP1 RACGAP1 RAD50 RAVER1 RBM17 RBM39 RFC1 RFC2 RFC3 RFC4 RFC5 RIF1 RPS27A
RPS3 RUVBL1 RUVBL2 SART1 SCAF8 SFPQ SLTM SMARCC2 SMARCE1 SMC1A SMU1 SNRNP200 SNRPA1 SNRPD3 SNRPN SRP14 TAF15 TARDBP TBL3 TCOF1 TOP1 TOP2A TOP2B TOPBP1 TOX3
TPX2 TUBA1B TUBA1C TUBA3E TUBB TUBB4B TUBB6 TUBG1 TUBGCP3 TYMP U2AF1 UBTF WIZ WRNIP1 WTAP
